Organism: Caenorhabditis elegans
Source: Gene Ontology annotations
Aspect: molecular function
Evidence codes: IBA biological aspect of ancestor; IDA direct assay; IEA electronic annotation

Genes annotated directly (5):
- cyp-33E2 (CYtochrome P450 family): enables, IDA PMID:21309752; IEA
- fmo-1: enables, IDA PMID:41134904; IBA
- fmo-2: enables, IDA (has input L-tryptophan) PMID:36732543; IDA PMID:41134904; IBA
- fmo-4: enables, IDA PMID:41134904; IBA
- osgn-1 (FAD/NAD(P)-binding domain-containing protein;Oxidative stress induced growth inhibitor homolog osgn-1;Pyr_redox_2 domain-containing protein): enables, IDA (part of regulation of cytokinesis; part of intercellular bridge organization) PMID:38442170

Genes annotated directly: enables, IEA (81):
- cyp-33D1 (CYtochrome P450 family)
- cyp-34A2 (CYtochrome P450 family)
- cyp-25A2 (Cytochrome P450)
- cyp-14A1 (CYtochrome P450 family)
- cyp-33C8 (CYtochrome P450 family)
- cyp-14A2 (CYtochrome P450 family)
- cyp-34A8 (CYtochrome P450 family)
- cyp-33B1 (CYtochrome P450 family)
- cyp-14A3 (CYtochrome P450 family)
- cyp-29A2 (Cytochrome P450)
- dach-1 (CYtochrome P450 family)
- cyp-33C5 (CYtochrome P450 family)
- cyp-33C6 (CYtochrome P450 family)
- cyp-35A1 (CYtochrome P450 family)
- cyp-43A1 (Cytochrome P450)
- cyp-13A8 (Putative cytochrome P450 CYP13A8)
- cyp-13A2 (Putative cytochrome P450 CYP13A2)
- cyp-25A3 (Cytochrome P450)
- tbh-1 (Tyramine beta-hydroxylase)
- cyp-13A12 (Cytochrome P450)
- daf-9 (3-ketosteroid oxygenase;Cytochrome P450)
- cyp-31A2 (CYtochrome P450 family)
- cyp-35B1 (CYtochrome P450 family)
- cyp-33D3 (CYtochrome P450 family)
- cyp-31A5 (CYtochrome P450 family)
- cyp-23A1 (CYtochrome P450 family)
- cyp-29A3 (Cytochrome P450)
- cyp-33C11 (CYtochrome P450 family)
- cyp-33C1 (CYtochrome P450 family)
- cyp-14A4 (CYtochrome P450 family)
- cyp-33C4 (CYtochrome P450 family)
- cyp-35B3 (CYtochrome P450 family)
- cyp-44A1 (putative cytochrome P450 CYP44)
- pah-1 (Phenylalanine-4-hydroxylase)
- cyp-25A6 (CYtochrome P450 family)
- cyp-32A1 (Cytochrome P450)
- cyp-13A7 (Putative cytochrome P450 CYP13A7)
- cyp-42A1 (Cytochrome P450 4V2)
- cyp-32B1 (Cytochrome P450 4c3)
- cyp-37A1 (CYtochrome P450 family)
- cyp-34A10 (CYtochrome P450 family)
- cyp-35A5 (CYtochrome P450 family)
- cyp-31A3 (CYtochrome P450 family)
- cyp-35D1 (putative cytochrome P450 cyp-35D1)
- cyp-33E1 (CYtochrome P450 family)
- cyp-33C12 (CYtochrome P450 family)
- cyp-35A2 (CYtochrome P450 family)
- cyp-13B2 (Cytochrome P450)
- cyp-33C3 (CYtochrome P450 family)
- cyp-33C2 (CYtochrome P450 family)
- cyp-25A4 (Cytochrome P450)
- cyp-34A5 (CYtochrome P450 family)
- cyp-14A5 (CYtochrome P450 family)
- cyp-33E3 (CYtochrome P450 family)
- cyp-13A1 (Putative cytochrome P450 CYP13A1)
- cyp-37B1 (Cytochrome P450)
- cyp-29A4 (Cytochrome P450)
- cyp-35A4 (CYtochrome P450 family)
- cyp-13A6 (Putative cytochrome P450 CYP13A6)
- cyp-13A4 (Putative cytochrome P450 CYP13A4)
- cyp-33C9 (CYtochrome P450 family)
- pghm-1
- pamn-1
- cat-2 (Biopterin-dependent aromatic amino acid hydroxylase family profile domain-containing protein;Tyrosine 3-monooxygenase)
- cyp-36A1 (putative cytochrome P450 CYP36A1)
- cyp-35C1 (CYtochrome P450 family)
- cyp-13A5 (Putative cytochrome P450 CYP13A5)
- cyp-33A1 (CYtochrome P450 family)
- cyp-25A1 (Cytochrome P450)
- cyp-35B2 (CYtochrome P450 family)
- cyp-13A10 (Putative cytochrome P450 CYP13A10)
- cyp-13A3 (Putative cytochrome P450 CYP13A3)
- cyp-34A1 (CYtochrome P450 family)
- clk-1 (NADPH-dependent 3-demethoxyubiquinone 3-hydroxylase, mitochondrial)
- cyp-34A9 (CYtochrome P450 family)
- cyp-33C7 (CYtochrome P450 family)
- cyp-34A7 (CYtochrome P450 family)
- cyp-13A11 (Cytochrome P450)
- cyp-34A6 (CYtochrome P450 family)
- cyp-35A3 (CYtochrome P450 family)
- cyp-13B1 (Putative cytochrome P450 cyp-13B1)

Genes annotated directly: enables, IBA (4):
- fmo-5
- C46H11.2
- C01H6.4
- fmo-3

Further genes annotated to more specific terms (18):
- agmo-1
- C54E4.5 (Inositol oxygenase)
- coq-6
- dohh-1 (Deoxyhypusine hydroxylase)
- drd-1 (Fatty acid hydroxylase domain-containing protein)
- F33D4.4 (Putative sphingolipid delta(4)-desaturase)
- F35C8.5 (Cholesterol 25-hydroxylase-like protein)
- F49E12.10 (Fatty acid hydroxylase domain-containing protein)
- fath-1 (Fatty acid 2-hydroxylase)
- kmo-1 (Kynurenine 3-monooxygenase)
- kmo-2 (FAD-binding domain-containing protein)
- ttm-5 (Putative sphingolipid delta(4)-desaturase/C4-monooxygenase)
- tyr-1 (Putative tyrosinase-like protein tyr-1)
- tyr-2 (ShKT domain-containing protein)
- tyr-3 (Putative tyrosinase-like protein tyr-3)
- tyr-4 (ShKT domain-containing protein)
- tyr-5 (Tyrosinase copper-binding domain-containing protein)
- tyr-6 (Tyrosinase copper-binding domain-containing protein)

GO term: monooxygenase activity
Catalysis of the incorporation of one atom of molecular oxygen (O2) into the substrate and the reduction of the other atom of O2 to water.
Identifier: GO:0004497
Parent terms: is a oxidoreductase activity
Child terms with annotated genes: steroid hydroxylase activity (1); oxidoreductase activity, acting on paired donors, with incorporation or reduction of molecular oxygen, NAD(P)H as one donor, and incorporation of one atom of oxygen (10); oxidoreductase activity, acting on paired donors, with incorporation or reduction of molecular oxygen, reduced flavin or flavoprotein as one donor, and incorporation of one atom of oxygen (41); oxidoreductase activity, acting on paired donors, with incorporation or reduction of molecular oxygen, reduced iron-sulfur protein as one donor, and incorporation of one atom of oxygen (1); oxidoreductase activity, acting on paired donors, with incorporation or reduction of molecular oxygen, reduced pteridine as one donor, and incorporation of one atom of oxygen (3); oxidoreductase activity, acting on paired donors, with incorporation or reduction of molecular oxygen, reduced ascorbate as one donor, and incorporation of one atom of oxygen (3); oxidoreductase activity, acting on paired donors, with incorporation or reduction of molecular oxygen, another compound as one donor, and incorporation of one atom of oxygen (12); deoxyhypusine monooxygenase activity (1); inositol oxygenase activity (1)
